inner ear receptor cell development
Rattus norvegicus, Gene Ontology annotations

The process whose specific outcome is the progression of an inner ear receptor cell over time, from its formation to the mature structure. Cell development does not include the steps involved in committing a cell to a specific fate.

Identifier: GO:0060119
Synonyms: inner ear hair cell development
Parent terms: is a neuron development; part of inner ear receptor cell differentiation
Child terms with annotated genes: auditory receptor cell development (35); vestibular receptor cell development (3); inner ear receptor cell stereocilium organization (51)
Aspect: biological process
Evidence codes: IEA electronic annotation; ISO sequence orthology

Genes annotated directly (5):
- Gabrb2 (gamma-aminobutyric acid type A receptor subunit beta 2): involved in, ISO
- Atp8b1 (ATPase phospholipid transporting 8B1): involved in, ISO
- Gabrb3 (gamma-aminobutyric acid type A receptor subunit beta 3): involved in, ISO
- Grxcr1 (glutaredoxin and cysteine rich domain containing 1): involved in, IEA; ISO
- Gabra5 (gamma-aminobutyric acid type A receptor subunit alpha 5): involved in, IEA; ISO

Genes annotated directly: acts upstream of or within, ISO (5):
Dicer1, Fzd2, Naglu, Tshr, Vangl2

Further genes annotated to more specific terms (58):
Adgrv1 Alms1 Ankrd24 Atp2b2 Cdh23 Cecr2 Clic5 Clrn1 Clrn2 Cthrc1 Elmod3 Fat4 Fgfr1 Grxcr2 Hes1 Hes5 Hey1 Ift20 Ift27 Ift88 Kcnq1 Kif3a Lhfpl5 Minar2 Mir96
Mks1 Myo3a Myo3b Myo7a Nherf1 Otog Otogl Pafah1b1 Pcdh15 Pdzd7 Pjvk Pls1 Ptprq Rac1 Rest Ripor2 Scrib Sdc4 Slc4a7 Slitrk6 Sod1 Strc Tecta Tmc1 Tprn
Triobp Trip11 Tsku Ttc8 Ush1c Ush1g Wdpcp Whrn
